# ZEB2-AS1

Organism: Homo sapiens
Source: Enrichr library lncHUB lncRNA Co-Expression
Set type: genes whose expression correlates most with the named gene across public RNA-seq samples
Resource: https://amp.pharm.mssm.edu/lnchub/

Genes (100):
DMXL2 INSYN2B MARCHF1 SIRPB2 SIRPD CCDC200 TMEM71 NIN TMEM106A AGO4 PEAK3 TFEC IL17RA LCP2 ATM HELZ PRKCB FYB1 MEFV TLR8 ANKRD44 APAF1 CYBB AOAH RGS18
TAS2R41 ATG16L2 FAM78A SYNE3 ZNF660 EVI2B ZEB2 CLEC12A WDFY2 NPIPB9 INPP5D RASGRP4 ARRDC5 SIRPB1 C11orf65 CNTRL TMEM170B MS4A4E TSSK4 NLRC4 LAIR1 CD33 BIN2 CELF2 TET2
IRAK3 EVI2A MPEG1 LYST GAB3 FGR NUTM2G AGTPBP1 ARHGEF6 NAIP MYO1F CD300LB TASL PLCB2 IKZF1 MNDA CCDC88A PIKFYVE DISC1 DOCK2 TAS2R60 GAPT RIPOR2 BTK ZNF333
CLEC12B SRGN S100Z DOCK8 FLI1 NLRP3 PIK3CG GPATCH11 LRRC37B CARD8 HMBOX1 PLEK DOCK10 EBLN2 ADGRE2 MYCBP2 PARVG TLR4 NCKAP1L SSH2 LILRA1 PTPRC CBL BTBD18 GIT2
